# klp-7

Organism: Caenorhabditis elegans
Source: WormEnrichr library PPI Hubs BioGRID 2018
Set type: interaction partners of the named gene

Genes (9):
alp-1, dnj-10, ifbp-1, klp-12, nfyb-1, ram-2, rpb-11, siah-1, sss-1
